Organism: Bos taurus
Source: Gene Ontology annotations
Aspect: cellular component
Evidence codes: IBA biological aspect of ancestor; IDA direct assay; IEA electronic annotation; ISS sequence or structural similarity

Genes annotated directly (12):
- DYNLL2: part of, IBA; IEA
- DYNC2LI1: part of, IEA; IBA
- SNX4 (sorting nexin 4): part of, ISS
- DYNLT1: part of, IDA PMID:11425878; IDA PMID:11967380; ISS; IBA
- DYNC1I2: part of, IEA; IBA
- DYNLL1: part of, IDA PMID:11967380; IBA; IEA
- DYNC1I1: part of, IDA PMID:11967380; IEA; IBA
- DYNC2I2: part of, IBA; IEA
- DYNLRB2: part of, IEA; ISS; IBA
- DYNLT2B: part of, IBA; ISS
- DYNLRB1: part of, IEA; ISS; IBA
- DYNC1H1: part of, IBA; IEA

Genes annotated directly: part of, IBA (4):
LOC101902787 DYNLT5 DYNLT2 DYNLT4

Genes annotated directly: part of, IEA (5):
TPR, DYNC1LI2, DYNC1LI1, DYNC2H1, DYNC2I1

GO term: cytoplasmic dynein complex
Any dynein complex with a homodimeric dynein heavy chain core that catalyzes movement along a microtubule. Cytoplasmic dynein complexes participate in many cytoplasmic transport activities in eukaryotes, such as mRNA localization, intermediate filament transport, nuclear envelope breakdown, apoptosis, transport of centrosomal proteins, mitotic spindle assembly, virus transport, kinetochore functions, and movement of signaling and spindle checkpoint proteins. Some complexes participate in intraflagellar transport. Subunits associated with the dynein heavy chain mediate association between dynein heavy chain and cargoes, and may include light chains and light intermediate chains.
Identifier: GO:0005868
Parent terms: is a dynein complex
